# GPR137B

Organism: Homo sapiens
Source: miEAA, NPInter mature

microRNAs (65):
- hsa-miR-32-3p
- hsa-miR-526b-3p
- hsa-miR-92a-1-5p
- hsa-miR-491-3p
- hsa-miR-1914-3p
- hsa-miR-548e-3p
- hsa-miR-3163
- hsa-miR-92b-3p
- hsa-miR-3143
- hsa-miR-3190-5p
- hsa-miR-20b-3p
- hsa-miR-628-3p
- hsa-miR-25-3p
- hsa-miR-302d-3p
- hsa-miR-603
- hsa-miR-548t-5p
- hsa-miR-548d-3p
- hsa-miR-586
- hsa-miR-513c-5p
- hsa-miR-93-3p
- hsa-miR-106b-3p
- hsa-miR-633
- hsa-miR-17-3p
- hsa-miR-607
- hsa-miR-455-3p
- hsa-miR-26a-1-3p
- hsa-miR-944
- hsa-miR-1264
- hsa-miR-302b-3p
- hsa-miR-573
- hsa-miR-3145-3p
- hsa-miR-519d-3p
- hsa-miR-325
- hsa-miR-548a-5p
- hsa-miR-545-3p
- hsa-miR-26a-2-3p
- hsa-miR-369-3p
- hsa-miR-548f-3p
- hsa-miR-106a-3p
- hsa-miR-19b-1-5p
- hsa-miR-548i
- hsa-miR-19a-3p
- hsa-miR-363-3p
- hsa-miR-448
- hsa-miR-543
- hsa-miR-559
- hsa-miR-431-3p
- hsa-miR-1257
- hsa-miR-153-3p
- hsa-miR-20a-3p
- hsa-miR-514b-3p
- hsa-miR-183-3p
- hsa-miR-548b-3p
- hsa-miR-520g-3p
- hsa-miR-520h
- hsa-miR-802
- hsa-miR-338-3p
- hsa-miR-630
- hsa-miR-554
- hsa-miR-367-3p
- hsa-miR-548a-3p
- hsa-miR-548n
- hsa-miR-591
- hsa-miR-548x-3p
- hsa-miR-142-3p
